NOSIP
Homo sapiens, miEAA, miRTarBase mature

microRNAs (3):
hsa-miR-124-3p hsa-miR-193b-3p hsa-miR-218-5p
